Organism: Homo sapiens
Source: Alliance of Genome Resources disease annotations
Evidence codes: IAGP association of genotype and phenotype

Associated genes (1):
- DRD5 (dopamine receptor D5): implicated, IAGP PMID:11781417; IAGP

Further genes annotated to more specific terms (1):
- FBXO7 (F-box protein 7)

Disease: blepharospasm
A focal dystonia that is characterized by the involuntary, forcible contraction of the muscles controlling eye blinks.
Identifier: DOID:529
Synonyms: blepharospasms
Parent terms: is a focal dystonia; is a eyelid disease
Child terms with annotated genes: Parkinson's disease 15 (1)
